DVA
Caenorhabditis elegans, WormBase anatomy annotations

Neuron class of one ring interneuron, cell body in dorsorectal ganglion, has a large vesicle-filled process in ring.

Identifier: WBbt:0004823
Parent terms: is a interneuron; is a dorsal-rectal ganglion neuron; is a nerve ring neuron

Genes expressed here (68):
- ace-2 (Carboxylic ester hydrolase): WBPaper00049020
- php-3 (Homeobox protein php-3): WBPaper00060123; WBPaper00062521 | enriched, WBPaper00061340
- srd-32 (Serpentine receptor class delta-32): WBPaper00053510
- dop-2 (Dopamine receptor 2): WBPaper00060815 | enriched, WBPaper00065841
- unc-3 (Transcription factor unc-3): WBPaper00049020 | enriched, WBPaper00061340
- twk-16 (Potassium channel domain-containing protein): WBPaper00004644 | enriched, WBPaper00061340; WBPaper00065841
- unc-62 (Homeobox protein unc-62): WBPaper00042262; WBPaper00060123 | enriched, WBPaper00061651; WBPaper00065841
- acr-15 (Acetylcholine receptor subunit alpha-type acr-15): WBPaper00028761 | enriched, WBPaper00065841
- nmgp-1 (Neuronal Membrane GlycoProtein): WBPaper00062210
- ser-4 (G-protein coupled receptors family 1 profile domain-containing protein): enriched, WBPaper00065841 | uncertain, WBPaper00006180
- sng-1 (Synaptogyrin homolog 1): WBPaper00039786
- fax-1 (Nuclear hormone receptor family member fax-1): WBPaper00003941; WBPaper00026828 | enriched, WBPaper00061340
- C54D10.5 (G-protein coupled receptors family 1 profile domain-containing protein): enriched, WBPaper00061340; WBPaper00061651; WBPaper00065841 | uncertain, WBPaper00050558
- twk-40 (Potassium channel domain-containing protein): WBPaper00064001 | enriched, WBPaper00061340
- trp-4 (Ion transport domain-containing protein): WBPaper00027194; WBPaper00060815 | enriched, WBPaper00061340; WBPaper00065841
- pros-1 (Homeobox protein prospero homolog 1): WBPaper00060123 | enriched, WBPaper00061340
- dkf-1 (Serine/threonine-protein kinase dkf-1): WBPaper00027322
- exc-7 (RRM domain-containing protein): WBPaper00058767
- ser-2 (G-protein coupled receptors family 1 profile domain-containing protein;Tyramine receptor Ser-2): WBPaper00006180; WBPaper00060815 | enriched, WBPaper00061651; WBPaper00065841
- hlh-15 (Helix-loop-helix protein 15): WBPaper00066220 | enriched, WBPaper00061340; WBPaper00061651; WBPaper00065841
- ntc-1 (Nematocin): WBPaper00041683; WBPaper00041684 | enriched, WBPaper00065841
- lin-11 (Protein lin-11): WBPaper00004906; WBPaper00060123 | enriched, WBPaper00061340; WBPaper00061651; WBPaper00065841
- lin-41 (Protein lin-41): WBPaper00061922
- unc-7 (Innexin;Innexin unc-7): WBPaper00034741 | enriched, WBPaper00061340
- npr-10 (G-protein coupled receptors family 1 profile domain-containing protein): WBPaper00061871
- tba-9 (Tubulin alpha chain): uncertain, WBPaper00036195
- seb-3 (G_PROTEIN_RECEP_F2_4 domain-containing protein): WBPaper00049735
- glr-1 (Glutamate receptor 1): WBPaper00060815
- str-102 (Serpentine receptor class r-10): uncertain, WBPaper00053510
- glr-4 (GLutamate Receptor family (AMPA)): WBPaper00004567; WBPaper00060815 | enriched, WBPaper00065841
- unc-36 (Voltage-dependent calcium channel unc-36): WBPaper00027747
- gpa-14 (Guanine nucleotide-binding protein alpha-14 subunit): WBPaper00003465 | enriched, WBPaper00065841
- mbr-1 (Mblk-1-related factor 1): enriched, WBPaper00065841 | uncertain, WBPaper00026753
- glr-2 (Glutamate receptor 2): WBPaper00024385; WBPaper00060815 | enriched, WBPaper00065841
- frpr-18 (FMRFamide peptide receptor frpr-18): WBPaper00050063 | enriched, WBPaper00065841
- snf-5 (Sodium-dependent transporter snf-5): uncertain, WBPaper00042235
- dbl-1 (Protein dbl-1): WBPaper00003401; WBPaper00003454 | enriched, WBPaper00061340; WBPaper00061651; WBPaper00065841
- cam-1 (Tyrosine-protein kinase receptor cam-1): WBPaper00003851
- glr-5 (GLutamate Receptor family (AMPA)): WBPaper00004567 | enriched, WBPaper00065841
- frpr-4 (G-protein coupled receptors family 1 profile domain-containing protein): WBPaper00048822
- nmr-1 (LITAF domain-containing protein): WBPaper00060815
- srx-113 (7TM GPCR serpentine receptor class x (Srx) domain-containing protein): WBPaper00053510; WBPaper00060815
- dop-5 (G-protein coupled receptors family 1 profile domain-containing protein): WBPaper00050525
- ace-4 (Carboxylic ester hydrolase): WBPaper00049020
- oig-1 (Immunoglobulin domain-containing protein oig-1): WBPaper00060815 | enriched, WBPaper00061651; WBPaper00065841
- lgc-38 (Gamma-aminobutyric acid receptor subunit beta): WBPaper00050266 | enriched, WBPaper00065841
- unc-47 (Vesicular GABA transporter): WBPaper00050266
- ace-3 (Carboxylic ester hydrolase): WBPaper00049020
- sqr-1 (G-protein coupled receptors family 1 profile domain-containing protein;Putative G-protein coupled receptor F59B2.13): WBPaper00002319
- lgc-58 (Ligand-Gated ion Channel): WBPaper00015370
- ari-1.1 (E3 ubiquitin-protein ligase ari-1.1): WBPaper00027075
- cho-1 (High-affinity choline transporter 1): WBPaper00049020 | enriched, WBPaper00065841
- zag-1 (Zinc finger E-box-binding homeobox protein zag-1): WBPaper00055360; WBPaper00060123 | enriched, WBPaper00065841
- nob-1 (Homeobox protein nob-1): WBPaper00060123; WBPaper00062521 | enriched, WBPaper00061340; WBPaper00065841
- npr-11 (Putative neuropeptide Y receptor 11): uncertain, WBPaper00059878
- nlp-12 (Neuropeptide-Like Protein): WBPaper00031602; WBPaper00060815 | enriched, WBPaper00061340; WBPaper00061651; WBPaper00065841
- zig-5 (Zwei Ig domain protein zig-5): WBPaper00005064
- ceh-44 (Homeobox protein cut-like ceh-44): WBPaper00060123 | enriched, WBPaper00061340
- riok-1 (Serine/threonine-protein kinase RIO1): WBPaper00045385
- egl-6 (G-protein coupled receptors family 1 profile domain-containing protein): WBPaper00032201 | enriched, WBPaper00061651; WBPaper00065841
- nhr-67 (Nuclear hormone receptor family member nhr-67): WBPaper00035106 | enriched, WBPaper00065841
- unc-17 (Vesicular acetylcholine transporter unc-17): WBPaper00049020 | enriched, WBPaper00065841
- dop-1 (Dopamine receptor 1): WBPaper00045671
- wrk-1 (Ig-like domain-containing protein): enriched, WBPaper00061340 | uncertain, WBPaper00033047
- hlh-2 (Helix-loop-helix protein hlh-2): WBPaper00002826 | enriched, WBPaper00065841
- lgc-35 (Gamma-aminobutyric acid receptor subunit beta): WBPaper00046442 | enriched, WBPaper00065841
- ceh-88 (Homeobox domain-containing protein): WBPaper00060123 | enriched, WBPaper00061340
- ttr-11 (Transthyretin-like family protein): WBPaper00055000

Genes expressed here: WBPaper00034741 (6):
inx-10 inx-13 inx-17 inx-18 inx-3 inx-7

Genes expressed here: WBPaper00060123 (14):
- ceh-82 (Homeobox domain-containing protein)
- ceh-38 (Homeobox protein ceh-38;One cut domain family member)
- ceh-48 (One cut domain family member)
- ceh-39 (Homeobox protein ceh-39)
- ceh-58 (Homeobox domain-containing protein)
- ceh-18 (Homeobox protein ceh-18;POU domain protein)
- ceh-89 (Homeodomain-only protein)
- ceh-74 (Homeobox domain-containing protein)
- nsy-7 (Transcription factor nsy-7)
- ceh-21 (Homeobox protein ceh-21)
- ceh-100 (Homeobox domain-containing protein)
- ceh-30 (Homeobox protein ceh-30)
- ceh-41 (Homeobox domain-containing protein)
- zfh-2 (Zinc Finger and Homeobox;Zinc finger homeobox protein 4;Zinc finger protein)

Genes expressed here: enriched, WBPaper00061340; WBPaper00065841 (32):
acr-2 acs-1 add-1 atic-1 C01C4.3 C11E4.8 C54G4.5 dmsr-8 E02A10.3 F32D1.3 F35D2.3 F45E1.1 F53A2.1 frpr-13 glb-4 glb-6 hlh-13 K09F6.13 nlp-11 npr-13 npr-25 sol-2 tbc-8 ten-1 twk-7
unc-104 unc-77 Y54G11A.1 Y57G11C.46 Y67A10A.7 ZK1073.2 ZK757.10

Genes expressed here: enriched, WBPaper00061340 (205):
abts-1, acc-4, acr-14, actl-1, aex-6, apx-1, arg-1, arrd-17, arrd-18, asp-4, avr-15, B0303.11, B0361.11, ben-1, best-7, C01F1.5, C09F5.3, C17F4.8, C18D4.6, C27H5.6, C31H5.5, C46A5.6, C49A9.2, C53A5.9, cah-1,
cah-6, calf-1, casy-1, cla-1, clec-67, clip-1, cnd-1, cnx-1, col-159, col-60, cutl-10, cutl-18, cyp-33C12, damt-1, dcaf-1, dct-13, dgn-1, dgtr-1, dmsr-6, drh-1, E01G6.2, egl-20, F08A7.1, F14F7.5, F19G12.11,
F22B5.4, F28E10.1, F28F9.2, F29A7.4, F31B12.4, F32D8.15, F33A8.7, F33E11.2, F35H12.6, F36H1.11, F36H12.17, F43C9.2, F45D3.2, F46C5.2, F47B8.18, F47G4.4, F52D2.5, F52D2.6, F53C3.11, F53F1.3, F54B8.4, F57B7.2, fbxa-108, fbxa-143, fbxb-99,
fbxc-32, flad-1, gar-1, gldc-1, gpx-5, grd-11, gst-40, gur-4, H11E01.3, his-41, hlh-10, hsp-12.3, ida-1, idpp-2, iglr-1, inft-2, ins-30, jip-1, jkk-1, K02D10.3, K05F1.6, K07D4.4, kcnl-2, lad-2, lec-3,
lgc-30, lgc-56, lin-17, lin-24, lin-44, lon-2, M03C11.1, M60.6, M88.4, mab-5, mab-9, maph-1.1, mct-4, mec-7, mfsd-6, mig-14, mom-2, mpz-1, ncs-7, ndx-1, nep-11, nhx-5, nlp-66, nmtn-1, npr-5,
nssp-3, oac-32, oac-48, oma-2, pal-1, parg-2, pfn-1, plag-15, pod-1, psa-3, ptb-1, ptrn-1, R02F2.1, R07A4.2, R08D7.5, R10E11.5, R11E3.19, R13H4.5, R148.7, rbm-25, rgs-6, ric-4, scrm-3, sdz-10, sdz-24,
sem-4, sipa-1, skr-7, slc-17.1, snt-4, somi-1, spig-12, sptl-2, srab-14, srb-15, srh-125, srh-219, sri-5, svop-1, syd-1, T04A6.1, T04A8.18, T14G11.1, T20B5.2, T24H10.4, T26E3.10, T26E3.5, T28D9.1, tag-180, tag-275,
tbb-2, tbc-16, tkr-1, tmem-132, trpa-2, txt-4, ufd-3, ugt-17, unc-1, unc-76, unc-80, vab-23, W02B8.1, W03D8.9, W04A4.2, Y113G7A.16, Y38H6C.20, Y39D8A.1, Y40B10A.9, Y51H4A.1, Y54G11A.19, Y57G11C.22, Y57G11C.38, Y73F8A.5, ZC262.4,
ZC581.9, ZK265.7, ZK512.1, ZK757.2, ZK899.1

Genes expressed here: enriched, WBPaper00061340; WBPaper00061651 (20):
C01G5.25, C39F7.1, egl-21, F09G8.5, F40F8.5, frm-1, kin-1, knl-1, lim-9, lntl-1, M60.7, mtpn-1, pgal-1, pghm-1, sbt-1, T10B5.4, tba-1, tent-5, tpan-1, W02C12.2

Genes expressed here: enriched, WBPaper00061340; WBPaper00061651; WBPaper00065841 (25):
arrd-16 C09G5.13 cdka-1 F54G2.1 flp-15 glb-19 K02F2.5 K10C9.1 mec-12 nlp-15 nlp-8 nlp-81 nrsn-1 nssp-1 nssp-12 nssp-15 nssp-16 nssp-21 nssp-33 oig-5 T01C1.4 T19C3.3 tig-2 tyra-2 ubh-1

Genes expressed here: enriched, WBPaper00061651 (18):
- twf-2 (Twinfilin)
- F10E7.9 (Amino acid permease/ SLC12A domain-containing protein)
- mdl-1 (Mad-like protein 1)
- egl-30 (Guanine nucleotide-binding protein subunit alpha)
- ncap-1 (NECAP PHear domain-containing protein)
- Y54E10BL.3 (CcoQ/FixQ family Cbb3-type cytochrome c oxidase assembly chaperone)
- rplp-1 (Large ribosomal subunit protein P1)
- M01H9.3 (uncharacterized protein)
- aip-1 (AN1-type domain-containing protein)
- gst-24 (glutathione transferase)
- flp-16 (GQTFVRF-amide)
- ND1 (NADH dehydrogenase subunit 1)
- rpl-23A.1 (Large ribosomal subunit protein uL23A)
- F07H5.4 (pseudo)
- Y43F8B.2 (GSKIP domain-containing protein)
- cab-1 (Protein cab-1)
- mcp-1 (GDP-D-glucose phosphorylase 1)
- unc-115 (Actin-binding lim zn-finger protein limatin involved in axon guidance)

Genes expressed here: enriched, WBPaper00061651; WBPaper00065841 (24):
- txt-13 (transcellular chaperone signaling (x)cross tissue)
- nssp-64 (neuronal small secreted protein)
- nlp-55 (Neuropeptide-Like Protein)
- nssp-46 (CaeNaCin (Caenorhabditis bacteriocin))
- Y43C5A.2 (Fibrinogen C-terminal domain-containing protein)
- rskn-1 (Putative ribosomal protein S6 kinase alpha-1;Ribosomal protein S6 kinase)
- egl-3 (Neuroendocrine convertase 2)
- prhg-1 (Pleckstrin homology domain-containing family G member 7)
- D2023.3 (C2 domain-containing protein)
- nssp-87 (Neuropeptide-Like Protein)
- Y6B3B.7 (Activin_recp domain-containing protein)
- flp-11 (SPLDEEDFAPESPLQ-amide)
- pkc-2 (Protein kinase C;Protein kinase C-like 2)
- Y51H7C.3 (Lzipper-MIP1 domain-containing protein)
- nssp-23 (uncharacterized protein)
- exc-5 (DH domain-containing protein)
- nlp-14 (Neuropeptide-Like Protein)
- linc-5 (ncRNA)
- cka-2 (Choline kinase A2)
- C16D9.9 (Neuropeptide-Like Protein)
- del-1 (Amiloride-sensitive sodium channel subunit alpha;Degenerin del-1)
- odr-2 (Homolog of Odr-2 (Two);Protein quiver;Protein sleepless)
- T27A10.2 (uncharacterized protein)
- flp-24 (VPSAGDMMVRF-amide)

Genes expressed here: enriched, WBPaper00065841 (260):
aat-5, abts-3, acr-17, acr-23, acr-24, acr-5, acr-9, acy-2, AH9.6, asp-9, blos-2, bug-1, C02F5.10, C04C11.1, C05A9.2, C05D12.7, C07D10.1, C13F10.1, C23H3.9, C24H12.2, C25A6.1, C30B5.6, C34F6.10, C45G9.8, C46C11.3,
C47E8.3, C50E3.6, cdk-14, ceh-12, ceh-62, ckr-1, ckr-2, col-105, col-130, cpna-5, cua-1, cutl-15, cutl-19, D1007.8, D1014.13, deg-3, dma-1, dmsr-2, dmsr-7, E02A10.7, eri-1, ets-9, F08D12.12, F08G5.19, F08G5.3,
F13D12.10, F14B4.1, F15B9.8, F16C3.1, F21D5.9, F22F4.4, F23C8.13, F26G1.1, F28F9.3, F35B3.7, F36G3.3, F37D6.3, F38G1.3, F41E7.6, F43C1.7, F46A8.1, F46A8.11, F46A8.8, F49F1.14, F52A8.3, F52C9.5, F52D10.2, F52D2.12, F53C3.3, F53C3.4,
F53C3.6, F54E4.4, F55C10.5, F57C9.6, F59F5.7, fbxb-67, fbxl-5, flp-18, flp-9, frpr-17, frpr-7, gab-1, gbb-1, gem-4, glb-22, glb-27, glb-29, glb-30, glb-33, gogo-1, gopc-1, gst-11, H01G02.3, H06A10.1, hex-5,
hhat-1, hlh-32, hot-6, hot-8, hpo-30, hsp-4, hst-3.2, hum-5, hxk-1, igcm-1, ilys-4, itm-2, K01A11.1, K03A1.4, K07C11.7, K08D9.4, K09D9.1, K09F6.10, K09F6.14, K09F6.15, K09F6.6, K09F6.9, kgb-1, klp-4, ksr-2,
lgc-4, lgc-47, lgc-53, lge-1, lin-18, lin-2, linc-157, lron-5, lron-9, lurp-1, M03A8.3, madd-4, maf-1, mec-1, mec-5, mec-9, mgl-2, mom-5, mtm-6, nanp-1, nep-26, nhr-41, nhr-6, nlg-1, nlp-1,
nlp-21, nlp-45, nlp-58, nlp-68, nlp-69, nmur-2, npr-15, npr-3, npr-34, npr-39, nra-1, nssp-22, nssp-51, nssp-68, nssp-77, paf-2, pde-1, pgp-6, pkg-2, pqn-26, pqn-72, pqn-79, ptr-5, pugs-6, pzls-1,
rfl-1, rga-6, rgef-1, rhgf-1, rig-5, rig-6, rocf-1, rrc-1, ser-6, sma-3, smu-1, snt-2, soap-1, sod-4, sol-1, spe-9, sptf-1, srsx-25, ssp-28, sul-2, sul-3, T03F7.5, T05B9.2, T15B12.1, T19H5.4,
T24F1.4, T25B9.3, T26C5.4, T28D6.5, tag-89, tfg-1, tmc-1, trp-1, try-5, tsp-7, twk-2, twk-23, twk-28, twk-29, twk-30, twk-35, twk-48, ugt-48, ugt-65, unc-49, unc-52, vab-19, VM106R.1, W04C9.8, W05E10.5,
W08A12.3, Y106G6D.8, Y119C1B.3, Y18H1A.15, Y18H1A.18, Y22D7AL.16, Y34B4A.10, Y37F4.1, Y37F4.3, Y39A3A.3, Y39A3A.4, Y46D2A.1, Y47A7.2, Y47D3B.3, Y50D4B.2, Y53F4B.12, Y53F4B.51, Y54G2A.41, Y57G11C.20, Y67D8B.1, Y71H2B.4, Y72A10A.1, Y76B12C.9, Y77E11A.12, Y87G2A.2,
ZC155.2, zig-2, zip-5, zip-7, zipt-7.1, ZK54.3, ZK622.5, ZK673.11, ZK673.5, zmp-1
